Gene list: PMC5189935-pmed.1002201.s013.xlsx-HR HER2- Amplification-8Q21 3 ERBB2
Species: Homo sapiens
Database: Enrichr library Rummagene kinases
Study: PMC5189935
Set type: gene sets mined from supplementary tables of open-access papers
Resource: https://rummagene.com/

Genes (15):
CALB1, CIBAR1, DECR1, LRRC69, MMP16, NBN, NECAB1, OSGIN2, OTUD6B, PIP4P2, RIPK2, RUNX1T1, SLC26A7, TMEM64, TRIQK
